Organism: Homo sapiens
Source: Harmonizome dataset COSMIC Cell Line Gene Mutation Profiles
Set type: cell line
Association: gene-cell line associations by mutation of gene in cell line
Measurement: gene mutation by data aggregation

Genes (470):
AACS AARS2 ABCA6 ABCA9 ACE2 ACSL6 ACTR6 ADAM32 ADAMTS3 ADCY7 ADGRE4P ADGRL3 AFG1L AGAP2 AGBL4 AGRN AHNAK2 AIF1 AKAP11 ALMS1 AMY1C ANAPC4 ANK2 ANKH ANKRD11
AP2B1 AP3B1 AP3B2 AP5Z1 APOB AREL1 ARFGEF1 ARID3B ARNT ASB16 ASIC4 ATCAY ATOSA ATP13A4 ATP13A5 ATP7A ATP8B2 ATRNL1 AVIL BAIAP2L2 BICRA BLTP3B BRD10 BRD9 BRDT
BTAF1 CACHD1 CACNA1A CAMK1D CCDC110 CCDC92 CCN4 CD22 CDC42BPB CDH10 CDH19 CDHR2 CDK5RAP2 CDRT15 CDYL2 CEACAM7 CENPE CFAP46 CFAP97 CHIT1 CHMP4B CHRNE CHST6 CILP2 CLDN16
CNTNAP4 COG8 COL11A1 COL12A1 COL16A1 COL1A1 COL3A1 COLGALT1 CPN1 CPQ CPS1 CSMD3 CTTNBP2 CUX1 DBNDD1 DCAF5 DDI1 DDX3X DERA DGKE DHDH DIPK1C DNAH17 DNAH8 DNAJC2
DOCK10 DOCK2 DPP6 DST DVL3 ECPAS EFCAB6 EFR3A ELAPOR1 ELOA2 EML1 ENDOV ENOSF1 EPHB1 EPPK1 ERLIN1 EXT1 EYS FAM153CP FANCA FARP2 FAT2 FBXO22 FER1L5 FER1L6
FGF11 FGL2 FHIP1A FLG FSIP2 GABRA6 GABRB2 GABRR1 GADL1 GBF1 GBP7 GH2 GHSR GJC3 GLB1L GOLIM4 GON4L GPR55 GPS1 GRHL1 GRIA1 GRIN3A GRM8 GSS H2AZP2
H2BC21 H3C4 HCN1 HCN3 HEY2 HLA-DRA HOGA1 IBTK ICE1 IFIT3 IFNGR1 IFT70B IGHV1OR21-1 IL12A IL17C IL2 IMPA1 INPP5D IRX1 ITCH ITGA1 ITGAD ITGBL1 ITPKB KAZN
KCNN3 KDM2A KDM7A KEAP1 KHDRBS1 KIF14 KIF26B KIF27 KLHL24 KLHL42 KMT2C KMT2E KREMEN2 KRT15 LACRT LAMA1 LAMA5 LARS1 LGR4 LHCGR LIMA1 LMO7 LPIN2 LPXN LRBA
LRRC37A2 LRRC52 LRRD1 LTBP2 LYST LYVE1 MADD MAN2A1 MAN2B1 MAP7 MAPK15 MARCHF5 MARF1 MASP2 MAST4 MBD6 MCL1 MCM7 MCM9 MCOLN3 MDN1 MDP1 MED26 MELK MGAT4B
MGAT5 MGAT5B MKLN1 MLIP MOV10 MPHOSPH10 MROH2B MTCL2 MTFR1 MTUS1 MUC16 MUC4 MUC6 MXRA5 MYBPC1 MYCN MYH13 MYH15 MYH2 MYH7 MYLK MYO10 MYO1D MYO5B MYO7B
MYOF MYOM1 NAA16 NACA NALF1 NAPSB NAV3 NBPF10 NCKAP5L NDUFAF1 NEK6 NELL1 NLRC4 NLRP11 NMU NOP14 NOTCH2 NR2F1 NUP98 NXF5 OR10A2 OR10G2 OR1Q1 OR4A15 OR4K1
OR51I1 OR52A5 OR6B3 OR6K6 OR7E5P OR9G1 OSBPL5 P2RY13 PA2G4 PALB2 PAPLN PAPPA2 PAPSS1 PBK PBRM1 PC PCCA PCDH15 PCDHB4 PCDHB6 PCDHGB3 PCYT1B PDE4B PEX5 PGAM1
PHC1P1 PHF2 PI4K2A PIGV PITX1 PLCB1 PLEKHH2 PLXDC2 PMS2 POLR1G POLR2E POM121L4P POU2F1 PPP1R10 PPP1R21 PPP4R3A PRDM13 PREX1 PRPF18 PRSS12 PRX PSD2 PTPN5 PTPRD PTPRT
PUS7 QRFP RAB3IP RABEPK RASA1 RASA2 RASGRP4 RELB RELN REPS1 REXO4 RFTN2 RGPD4 RGS19 RGS6 RHBG RHOT2 RIPOR1 RLF RNF144A RNF145 RNF216 RNF217 ROR1 ROS1
RPUSD3 RRBP1 RSBN1 RSPO2 RYR2 SAFB SCAPER SEC61A2 SEH1L SELE SERPINB9 SERPINE1 SH3PXD2B SHROOM4 SIGLEC8 SKAP2 SLAMF1 SLC22A1 SLC22A6 SLC25A25 SLC2A13 SLC2A8 SLC35D4 SLC35E4 SLC39A13
SLC4A10 SLC5A12 SLIT3 SMARCAD1 SMOC1 SOX10 SPSB3 SPTLC2 SRGAP1 SSC5D SSH2 STAG1 STAP2 STK10 SUGT1 SYMPK SYNE2 SYNJ2 SYNPO2 TAF5L TANC1 TANGO6 TAOK2 TAS1R3 TAS2R43
TAS2R46 TBC1D9B TBCK TBL2 TCF12 TCN1 TEX13A TEX2 TEX261 TFCP2 TGFBI THSD7A TIGD7 TLL1 TM7SF3 TMEM131 TMEM168 TMEM63A TMEM82 TMF1 TMPRSS11D TMPRSS6 TMX4 TNR TP53
TPP2 TPTE TRAP1 TRAPPC1 TREH TRPC4 TRPM1 TSPAN10 TTBK2 TTLL9 TTN TUSC3 UACA UBE3B UBR2 UBXN7 UNC13C USF1 USP47 UTP23 UTRN VIP WASH4P WDR3 WDR62
XPR1 ZBBX ZC2HC1C ZC3H13 ZCWPW1 ZEB1 ZFC3H1 ZFHX3 ZNF14 ZNF185 ZNF208 ZNF28 ZNF398 ZNF417 ZNF462 ZNF600 ZNF626 ZNF716 ZNF729 ZP4

Gene list: PE/CA-PJ15
cell line derived from upper_aerodigestive_tract (Cancer Cell Line Encyclopedia)
